# Apical hypertrophic cardiomyopathy

Organism: Homo sapiens
Source: DisGeNET, all sources
Class: Disease or Syndrome

Score below 0.1, mostly text-mined (10):
ACTC1, ACTB, ACTA2, HLA-A, MT-ATP8, MYBPC3, MYH7, MYL2, TPM1, SMUG1

UMLS: C4732796
